Organism: Mus musculus
Source: DIANA-TarBase v9

Targets supported by HITS-CLIP (111):
- Gimap6 (GTPase, IMAP family member 6)
- Hspe1-rs1 (heat shock protein 1 (chaperonin 10), related sequence 1)
- Irs2 (insulin receptor substrate 2)
- Cdc26 (cell division cycle 26)
- Perp (PERP, TP53 apoptosis effector)
- Nxpe3 (neurexophilin and PC-esterase domain family, member 3)
- Plxna1 (plexin A1)
- Dr1 (down-regulator of transcription 1)
- Slbp (stem-loop binding protein)
- Arih1 (ariadne RBR E3 ubiquitin protein ligase 1)
- Ndufa6 (NADH:ubiquinone oxidoreductase subunit A6)
- Sf3a1 (splicing factor 3a, subunit 1)
- Krt6a (keratin 6A)
- Pwp2 (PWP2 periodic tryptophan protein homolog (yeast))
- Sephs1 (selenophosphate synthetase 1)
- Bpnt2 (3'(2'), 5'-bisphosphate nucleotidase 2)
- Dhcr24 (24-dehydrocholesterol reductase)
- Cdyl (chromodomain protein, Y chromosome-like)
- Aak1 (AP2 associated kinase 1)
- Lin9 (lin-9 DREAM MuvB core complex component)
- Zbtb9 (zinc finger and BTB domain containing 9)
- Usp42 (ubiquitin specific peptidase 42)
- Helz2 (helicase with zinc finger 2, transcriptional coactivator)
- Med28 (mediator complex subunit 28)
- Mapk6 (mitogen-activated protein kinase 6)
- Atrx (ATRX, chromatin remodeler)
- Luc7l (Luc7-like)
- Mfsd6 (major facilitator superfamily domain containing 6)
- Zfp536 (zinc finger protein 536)
- Cetn3 (centrin 3)
- Cibar1 (CBY1 interacting BAR domain containing 1)
- Tm9sf1 (transmembrane 9 superfamily member 1)
- Camk4 (calcium/calmodulin-dependent protein kinase IV)
- Map4 (microtubule-associated protein 4)
- Lnpep (leucyl/cystinyl aminopeptidase)
- Pitpnc1 (phosphatidylinositol transfer protein, cytoplasmic 1)
- Slc25a25 (solute carrier family 25 (mitochondrial carrier, phosphate carrier), member 25)
- Fbxw7 (F-box and WD-40 domain protein 7)
- Tubb4b (tubulin, beta 4B class IVB)
- Ddost (dolichyl-di-phosphooligosaccharide-protein glycotransferase)
- Pptc7 (PTC7 protein phosphatase homolog)
- Fam117b (family with sequence similarity 117, member B)
- Ltv1 (LTV1 ribosome biogenesis factor)
- Tmem109 (transmembrane protein 109)
- Hells (helicase, lymphoid specific)
- Cnnm3 (cyclin M3)
- Cd69 (CD69 antigen)
- Josd1 (Josephin domain containing 1)
- Pim1 (Pim1, proto-oncogene, serine/threonine kinase)
- Krt5 (keratin 5)
- Gtf3c1 (general transcription factor III C 1)
- Thy1 (thymus cell antigen 1, theta)
- Gm50253
- Rlim (ring finger protein, LIM domain interacting)
- Btaf1 (B-TFIID TATA-box binding protein associated factor 1)
- H2bc4 (H2B clustered histone 4)
- Ripk4 (receptor-interacting serine-threonine kinase 4)
- Ei24 (etoposide induced 2.4 mRNA)
- Rab8b (RAB8B, member RAS oncogene family)
- Mbnl1 (muscleblind like splicing regulator 1)
- Ehbp1l1 (EH domain binding protein 1-like 1)
- Lrrc32 (leucine rich repeat containing 32)
- Rap2c (RAP2C, member of RAS oncogene family)
- Dph6 (diphthamine biosynthesis 6)
- Sec24c (SEC24 homolog C, COPII coat complex component)
- Tenm2 (teneurin transmembrane protein 2)
- Sell (selectin, lymphocyte)
- Map3k8 (mitogen-activated protein kinase kinase kinase 8)
- Slc25a45 (solute carrier family 25, member 45)
- Arhgap10 (Rho GTPase activating protein 10)
- Herc2 (HECT and RLD domain containing E3 ubiquitin protein ligase 2)
- Slc5a3 (solute carrier family 5 (inositol transporters), member 3)
- Agpat3 (1-acylglycerol-3-phosphate O-acyltransferase 3)
- Mat2a (methionine adenosyltransferase 2A)
- Irgm2 (immunity-related GTPase family M member 2)
- Cog3 (component of oligomeric golgi complex 3)
- Iqgap3 (IQ motif containing GTPase activating protein 3)
- Numb (NUMB endocytic adaptor protein)
- Chsy1 (chondroitin sulfate synthase 1)
- Hif1an (hypoxia-inducible factor 1, alpha subunit inhibitor)
- Arid2 (AT-rich interaction domain 2)
- Rgs12 (regulator of G-protein signaling 12)
- Strap (serine/threonine kinase receptor associated protein)
- Gm49378
- Plekha3 (pleckstrin homology domain containing A3)
- Ccnd3 (cyclin D3)
- Il4ra (interleukin 4 receptor, alpha)
- Ski (ski proto-oncogene)
- Amotl1 (angiomotin-like 1)
- Cd151 (CD151 antigen)
- Gpd2 (glycerol phosphate dehydrogenase 2, mitochondrial)
- Pml (promyelocytic leukemia)
- Ppan (peter pan homolog)
- Atg3 (autophagy related 3)
- Alkbh5 (alkB homolog 5, RNA demethylase)
- Zswim6 (zinc finger SWIM-type containing 6)
- Scp2 (sterol carrier protein 2, liver)
- Coro2a (coronin, actin binding protein 2A)
- Zfp507 (zinc finger protein 507)
- Il2ra (interleukin 2 receptor, alpha chain)
- Fubp1 (far upstream element (FUSE) binding protein 1)
- Tacstd2 (tumor-associated calcium signal transducer 2)
- Jade3 (jade family PHD finger 3)
- Mcm5 (minichromosome maintenance complex component 5)
- Cdkn1b (cyclin dependent kinase inhibitor 1B)
- H3f3b (H3.3 histone B)
- Nfrkb (nuclear factor related to kappa B binding protein)
- Abcd4 (ATP-binding cassette, sub-family D member 4)
- Mxi1 (MAX interactor 1, dimerization protein)
- Rbms1 (RNA binding motif, single stranded interacting protein 1)
- Dync1h1 (dynein cytoplasmic 1 heavy chain 1)

microRNA: mmu-miR-217-3p
